# cellular detoxification of fluoride

Organism: Saccharomyces cerevisiae S288C
Source: Gene Ontology annotations
Aspect: biological process
Evidence codes: IBA biological aspect of ancestor

Any process carried out at the cellular level that reduces or removes the toxicity of a fluoride. These may include chemical modification or transport of fluoride away from sensitive areas and to compartments or complexes whose purpose is sequestration of the toxic substance.

Genes annotated directly (2):
- FEX1 (fluoride transporter): involved in, IBA
- FEX2 (fluoride transporter): involved in, IBA

Identifier: GO:0140114
Parent terms: is a detoxification of inorganic compound; is a cellular detoxification; part of cellular response to fluoride
